# 16540645-Table3

Organism: Homo sapiens
Source: Harmonizome dataset GeneSigDB Published Gene Signatures
Set type: PubMedID
Association: gene-PubMedID associations by PubMedID of publication reporting gene signature
Measurement: association by data aggregation

Genes (18):
ADCYAP1, ANXA9, BICDL1, BTG3, CLDN15, COBL, ELMO3, GPR37, GRB7, HP, ID4, KLK11, LRP2, LRRC1, PRR15L, PTPRF, UPK1B, UPK3B

Study: PMID:16540645
Link: http://genesigdb.org/genesigdb/signaturedetail.jsp?signatureId=16540645-Table3
